microRNA set: death receptor agonist activity (GO:0038177)
Species: Rattus norvegicus
Database: miEAA, GO Annotations indirect mature

microRNAs (1):
- rno-let-7d-5p
